# Primary somatosensory area, mouth, layer 6b

Organism: Mus musculus (genes given as human orthologs)
Source: Harmonizome dataset Allen Brain Atlas Adult Mouse Brain Tissue Gene Expression Profiles
Set type: tissue
Association: gene-tissue associations by differential expression of gene across tissues
Measurement: gene expression by in situ hybridization

High expression (532):
ZNHIT2 ZNF226 SLC30A7 TNFRSF8 HS3ST2 MOB3C GBP5 CHST9 CLEC7A SLC24A2 NANOS2 OR51T1 SLC10A2 AOPEP TFEC RNF8 OR56A3 VMP1 ST6GALNAC6 NDFIP2 SLC16A3 SYT8 SLC35F3 PRPF4 ADAD1
NPTX1 PRKAG1 MTERF1 POF1B NDUFAF4 OTOS MIA2 RNF24 AMDHD1 ROCK2 TNFSF15 MRPL38 MLF2 PYGL DKK2 PRICKLE1 PAK5 TTC9B MYL4 ADA KRT80 TWIST1 EI24 NPEPL1 MAN1C1
CLTRN GASK1B IRF5 ARHGAP25 GFRA2 TRIM35 ZNF416 IGFBP4 PNLIPRP2 PIP4K2A PXK LPCAT4 PRADC1 KCNMB3 DPPA5 TNFSF18 CWH43 MSANTD1 KLK9 CEP20 RBSN IFI16 YEATS4 ATG16L1 RTN3
KDM2A ADD1 CASK CD3D ARAP2 CADM4 CACNB4 CLCN3 TMEM14A PTGS1 CDK8 ME3 RAPGEF1 ZC3H10 TBC1D24 ROPN1L RGS11 MELK TMEM196 ABI2 FYRD1 SERINC2 BRSK2 THY1 BSND
COQ9 ZNF382 PDPK1 BANF2 SGTB MMP17 PDE4A SLX4 LMBRD2 GBP3 TBR1 RYR2 DOCK3 SYT12 AHRR BZW1 FANCD2 C10orf90 MIB1 EPHB6 BBS1 PPP2R1B GXYLT2 GRIPAP1 CD47
TLE4 SFRP5 PJA2 CXXC5 KCNJ6 ACOT1 PIP4K2C CYP2C9 RELL1 NAA50 GIT1 MAB21L3 YPEL3 MYRIP STIM2 B3GALT2 TBC1D20 DDX19B NPAT LRFN2 KIAA1217 OR10C1 KLF9 UPK3B TTC7A
COMMD2 ARL1 PCLO ALAS2 NECAB3 CASZ1 APOL6 CALR NDST1 FRMD8 DDX20 LRRC14B SRMS RCCD1 PPFIA3 LRRN4 FLRT1 CDIPT ZNF668 SEPTIN7 RBM41 RMND5B ZNF366 SPTLC3 SLCO5A1
PSMB10 NETO2 ACTN4 DHX16 C1R PSME4 JADE2 POLR2J TRPM6 CCK CEACAM19 CDK1 TLK1 LNX1 GKN1 TANC2 CDK6 SLC36A1 ACTL9 KIAA0319 WNT10A ADAM18 SNAP23 IL17RA HACE1
NADK2 ATP2B2 IQGAP2 ACAP3 ABCF1 CCL13 SLC39A8 TRIM27 C7 NCALD MTFR1L SLC2A6 LDLRAD3 FAM47A VCPIP1 MRI1 ZNF641 SLURP1 PIP5K1C LARP4B CFAP70 E2F8 SNAP25 LRRIQ1 LRRC57
TPX2 RTN1 FOXI2 MLLT3 PDAP1 EID2 SSBP3 GJB4 RUNX2 LIPF TMEM88 RTN4 NRAP ZDHHC9 MTPN SLC25A13 MAP2K4 DUSP3 ARL8B GTF2H3 TRPM1 SGMS2 IGSF21 PPIA NNMT
CYB5A BPIFB2 WRNIP1 TMEM178A PEX7 MRPL44 NYAP2 KHDRBS3 PLXNA2 SPPL2C SDHB BCORL1 ZRANB3 MSRB1 PDIA5 QTMAN DGKZ MANEA CWC25 ARHGAP45 SEL1L ZNF658 B3GNT2 POU2F2 FBXO9
GALNT14 EID1 MICU1 SATB2 PPP1R35 GRPR IFIT2 VPS13A ITPA KCNT2 CPLX3 PTPN7 IGFALS NEK7 VPS8 KCNH7 LDLRAD4 GAS2L3 BRIP1 OR13J1 PPP6R1 PPP3CB SMAP1 USP31 ABCD2
C1orf56 TMEM95 WNT11 CIMAP1A TOGARAM2 SPIB PER3 PRSS16 PRXL2C PPP1CA PHYH G2E3 FBXO48 WDR4 GNG12 CDH9 CHSY3 CEP250 CCR9 TSPAN5 H1-6 MCTP1 PPP3R1 KLHL20 GDF1
INPPL1 GPATCH1 MISP LKAAEAR1 INF2 ZBTB26 GNPTAB TMEM258 ACAP2 PRRT3 TP53INP2 RAP1GDS1 TRIM37 USF2 TUBA1B AMIGO1 QTGAL DIRAS2 DKK3 PCP4 WASHC5 MORC4 LY6E OSMR ATP6V1F
ZNF180 WSB2 CACNB1 ETV5 RARB CETN2 CCIN GPR21 LOC100505767 MRPL48 MNX1 SLC25A43 SPIRE1 PTPN20 NCF2 SLC39A11 EPN2 TRMT61A PCDHA12 PLEKHG5 CDC5L UBN1 SRR PPP3CA IFT140
INIP ARC PIGM CSTF1 TTC36 P2RX7 MARCHF5 MBNL3 CCNE1 ROR1 EMC7 PPID PDE7B SDK1 KCNMB4 ANKZF1 GCM2 SCFD2 MED14 TMEM213 CMKLR1 TANGO2 MED22 UNC13D RPS19BP1
PCDHB11 TFEB CFAP91 CCL4 CAB39 DPM2 MMGT1 SAMD7 VIPR1 CHAC1 PRKAR1B DUT DOLPP1 B4GALT2 MPL NDUFC2 NSUN7 FBXL3 TRIM26 CYP1A2 PPME1 GRM3 MMADHC OPN1SW LZTR1
MRPL33 SLITRK5 EPHX4 RPRM SASH3 TMEM42 WHR1 B3GALT1 DTWD1 ZCWPW2 CYBA FHL2 PAF1 KRIT1 FCER2 IMPG2 UTP25 P4HA1 SYNJ1 PLEKHA2 TSGA13 SPESP1 MED10 UBE2E1 RAB12
MAMSTR HAS1 DLG3 SCAMP5 CCL21 RNF224 PLCL2 SYNE4 RFTN2 FBXW9 TRIM14 TATDN3 PDE1A COL12A1 PI4KA TOX3 NFIB KLF10 OR7A17 ARB2A VPS36 GGPS1 COMMD4 RPAP3 GMNC
KLF14 KCTD11 DPP9 CEP57 MYO18A PSD RMND1 ZNF710 NUDT19 ADCY1 OGFRL1 ENC1 CHN1 USF3 SNRPB2 PLAUR LRRC38 MRO DOK5 KCNJ3 BTBD10 SLITRK1 ZC3H12D CDC42BPB PIR
PGBD1 RNF111 SLC12A6 ZNF365 SF3B5 ZMIZ2 BNIP3 KCNS2 LEFTY2 HOXB2 MAST3 IER5 CFAP58 TTLL11 DPM1 SLC22A23 INTS7 GRIK3 STMN1 UPF3B SMG6 AKAP6 ASAP1 BMP3 LIMCH1
CALCRL SKIC2 ADAMTS3 SMYD3 POP5 ACTR1B AGK

Low expression (535):
DPYD, NOTCH2, ALDH9A1, SELENOV, SNX4, GHR, IFT172, FREY1, CTRC, TEX11, ANKRD6, SLC9B1, SPINK8, SPINT2, SPARC, CHAD, PDE1C, CDC7, RSU1, CCT6B, CRYGD, CCNE2, MAP3K20, PAFAH1B3, MSX1,
HEATR6, ACTL7B, CASTOR1, ANXA2, N4BP2, SPEM2, ZBTB7B, GAST, CES5A, D2HGDH, ERP27, VPREB3, TTR, IL4, SLC22A12, TIMP3, PLEK2, BEX3, SMAD6, ZBTB41, CGRRF1, HDC, TST, PCDHB1, CUL4B,
PLA2G7, SYTL3, BTG1, ATG9B, MMP15, PDCD1LG2, RBPMS2, JUNB, KLK3, LEO1, ZNF598, PRPF38B, WWTR1, ITGB5, TMEM176A, MOGAT1, FSCN3, ZSCAN10, RFX3, FGB, VAV1, CCRL2, SPTSSB, MCM2, TMPRSS11D,
TESPA1, ERAS, C22orf23, ZNF627, PBXIP1, EML3, RPUSD4, UNC13C, SLC9A3, PRUNE2, CRLF2, PLCD1, CD200R1, KRT84, SULT1C3, FHL1, ATP1A2, MICU2, ALPG, TFCP2, SLC39A12, GJA1, MAPK3, NR2E3, SDC4,
PCSK4, CABP4, MAP3K4, PNMA8B, ADGRV1, TMIGD1, SHROOM4, PRKCSH, MED18, C2, PTS, CBLIF, AQP4, EDN3, CLN6, CGNL1, VAT1L, VCP, PCCA, TTC4, TMEM106C, DNAAF3, NCF4, AFM, CHPT1,
HSPE1, SLC2A4, LRRC3C, FAM124B, STAT3, PLXNB2, JARID2, CASS4, TSPAN8, LILRB3, BYSL, DECR1, BLOC1S6, OR11A1, TMEM45B, VEGFD, AHCYL2, SH3TC1, CYP1B1, ASF1B, TAFA4, SHD, DSP, AAR2, SPRR3,
FTCD, SEC31B, OR7C2, RERE, TIE1, ATP1B2, CHRDL1, LYZ, RGR, FANCC, OSR1, IZUMO3, APOOL, ZNF879, C2CD4C, PHOX2A, POLK, TAPBP, USP50, FAM216B, APOE, HORMAD1, KLHL34, LCN12, LMX1B,
VWA5A, BCAR1, TFPI, ARL10, RHPN1, CEP41, TBC1D25, TMPRSS6, CYP2E1, CRYBG1, TIMP2, GLRX2, TBCD, BIRC5, NAT2, MLC1, ECI1, LIMD1, CHTF18, CBR1, CTF1, SLC13A3, TSHZ1, FAM89B, SERPING1,
LOC730159, SLC4A1, AMIGO2, MAGED2, MDK, PEG10, KCTD15, DMTF1, TMEM236, IFI35, ANKK1, TMEM252, PIGC, CARMIL3, GJB5, DNAJC24, POU2F1, VPS35L, SMPD2, CAMK2D, GSX2, GPR37L1, RBM34, SFRP2, CCDC89,
PAPPA, ZNF263, MOSPD1, DPPA4, FAM219B, ACTR5, FAM168B, PCK1, ERICH6B, PDIA6, MED9, PRXL2A, CEP295NL, TRIM56, HIPK4, RNASEH1, PRSS42P, PTPN13, UBALD1, TNRC6A, INSL5, ISYNA1, TAFA5, PLA2G12A, OTOP3,
SMG1, FAM193A, CFL2, TMED4, GOLGA5, ARMH1, DISP2, ODF2L, MAPKAP1, ABCB4, ADCY7, SETDB2, UMOD, RUVBL2, IGSF3, VIM, CCND3, DRAP1, PRDX6, SFT2D2, STYXL2, EFR3B, ATP11C, FN1, TMCO5A,
CALB2, CLDN4, PNISR, SGMS1, SALL3, CAVIN2, TEX55, PIK3AP1, DDRGK1, FBXL4, TRIM24, CD74, MT-ND3, SGCG, SLC24A4, PRLR, TMEM14C, FBXO10, DNAJC5G, KLC4, NFIL3, UNG, ABAT, GFAP, PRR5,
CIZ1, IL17RB, PRXL2B, IL27RA, ATP11A, MFNG, GPSM1, RTRAF, TRIM55, GUCY2F, GLI1, C1orf198, ODF2, COA4, GHSR, SLC35B2, SLC29A4, HLA-DQA1, ZNF24, HBEGF, PRRX2, ANTKMT, CMC2, FOS, GNAT1,
DPYSL3, TMEM145, P2RX6, FAU, TRPM3, EXOSC1, WRAP53, KIRREL2, SNTB1, TSPAN6, KCND3, ARHGEF28, SLC17A2, APPL2, KLF2, ARRDC1, LRRC59, GPAT4, CCDC106, CDKN1A, RGS3, DCP1B, CDCP1, SPR, GREM1,
AGXT2, PPIH, GFUS, IL17RC, TAF13, MASP2, SLFNL1, RPTN, SLC17A6, ZYG11A, ZG16, LMOD2, PLEKHB2, NR4A2, LCP1, SLC25A41, ISG15, ETNPPL, BLOC1S4, RAB39A, XCL1, AMN, LHX4, ODF4, COL4A6,
CCL11, ZBTB20, UBIAD1, WDR6, TMPRSS12, STYXL1, SAP130, GLP1R, DNLZ, ICAM2, RREB1, STAT1, ZHX1, LOC728392, HOXB6, CCDC27, CD63, SLC25A30, CSRP2, SH3BP1, TUBE1, C1QL2, CCKAR, OCSTAMP, RAB3IL1,
CDKN2AIP, WFS1, NEK6, SRPRB, WWP2, TGFB3, HSD17B13, RING1, LILRB4, LOC102723899, PDE6C, HMGCS2, PIEZO1, ZKSCAN5, JPH2, SGSM3, C8B, EP300, MKRN1, MAB21L2, SH2D1B, OGFOD3, NOC3L, BBS2, CEP120,
KIF2C, SNX27, PIGT, GMPS, MYL9, FAP, GSTA3, TUBB3, ARID3A, ST8SIA1, NDUFAF7, PAX9, PLXDC2, CD109, FAAP20, UPK1B, ITGBL1, HAP1, BGN, WNK1, DDX55, HYCC1, CUX2, NAGA, MRGPRE,
MATN3, DNAH7, ELK4, PHKB, KDM4D, HTR2C, KCNN3, COL4A5, CFAP107, CHIA, EPYC, C2orf42, PROKR2, IDUA, SCARF2, MNS1, MGMT, AGTRAP, NDNF, IKZF2, TESK1, RIMKLB, TMX1, RANBP10, ZC2HC1B,
TAT, SDAD1, EPHA6, TEX2, ADHFE1, NFKBID, UPP1, RCN2, OAT, PHGDH, BNIP5, SP1, SLC1A7, MED16, POU4F3, TMEM184B, BAIAP3, RIIAD1, PCGF2, BRD8, CNTNAP2, ASCL1, DCTD, LHX9, SLC4A9,
TRAF5, MGP, RBL2, GPC3, OR4N5, SPATA18, PELO, ZC3HAV1, DPAGT1, MYO15A, A4GALT, DLX2, GABPB1, S100A6, PCDHGC3, DAB2, SLC44A4, TM2D3, PACSIN2, AGO3, RNASET2, CAPN3, C8orf74, RUNDC3B, LGSN,
PIP4P1, FCF1, AGO2, PKP2, TNFAIP8, SBK3, RBM6, ATF3, RRP1B, MRPS15
